Organism: Homo sapiens
Source: Harmonizome dataset PFOCR Pathway Figure Associations 2024
Set type: pathway
Association: protein-pathway associations extracted from figures in published literature
Measurement: association by literature curation

Genes (7):
- TSC2 (TSC complex subunit 2)
- RHEB (Ras homolog, mTORC1 binding)
- APC (APC regulator of Wnt signaling pathway)
- STAT3 (signal transducer and activator of transcription 3)
- PTEN (phosphatase and tensin homolog)
- CTNNB1 (catenin beta 1)
- GSK3B (glycogen synthase kinase 3 beta)

Set: PMC3178431__F6
p63 signaling in cancer cells (Pathway Figure Optical Character Recognition, )
Study: PMC3178431
Link: https://pfocr.wikipathways.org/figures/PMC3178431__F6.html
